Organism: Homo sapiens
Source: Harmonizome dataset JASPAR Predicted Human Transcription Factor Targets 2025
Set type: transcription factor
Association: target gene-transcription factor associations predicted using known transcription factor binding site motifs
Measurement: association by computational motif search

Genes (2500):
SYCE3, CSF2RA, TCP10L, H4C15, GRK1, RUNDC3B, EPS8L2, QTGAL, SLC39A13-AS1, TICAM1, ZKSCAN3, CYB5A, H3C7, CHGA, EPX, PLPPR2, SPDYE8, ALG1L2, SASH3, TRIM6-TRIM34, OR1N1, PAGE4, PDE4C, KRTAP5-7, RNF223,
H2BC4, TBC1D25, ZP4, VNN1, IL3RA, GPRIN1, IL1RN, NOD2, IRF7, SDSL, MOBP, TCEAL6, RBAK-RBAKDN, MUCL3, LACRT, CCL19, MCEMP1, PTTG1IP, MEST, SIRPD, SOAT2, CDH15, TAF11L7, DCLRE1B, CD27,
HOOK3, C5AR1, RNASE7, SLC25A15, CDHR5, SLC25A31, GNAI3, SLPI, AAMP, MUC1, IKBKB, AZIN2, PAX2, DAG1, PAPOLG, AGA-DT, HOOK2, KRTAP2-2, VCL, LRIG1, ACOD1, OR7D4, SPHKAP, PIKFYVE, CUL9,
GPR52, ASMT, MRPL35, C5AR2, MOGAT2, UBE2Z, SLC6A4, LYPLA2, PJA1, RUNDC3A, SMOX, KLC3, MYH16, GAGE12C, GAGE1, GAGE13, GAGE12H, GAGE12D, GAGE12E, GAGE12F, GAGE12G, GAGE2E, GAGE2A, CSTB, IL6R,
ASIC1, SOX13, GALNT8, CHST11, AKAP14, STYXL2, TRAPPC2L, MOGAT3, ZNF660, NUDT19, CLTRN, FAM110A, LACTBL1, KRT7, MRPL33, ITM2C, SCEL, HEATR9, PROC, UNC13D, TESK1, ZNF761, DENND3, PTCH2, PNKD,
PRAMEF26, GJB5, TAF11L6, TAF11L4, P2RY8, SLC38A1, DOC2A, LOXL1, RRAD, PRAMEF33, FABP6, ZEB1, SLN, NAA11, ECHS1, GCNT1, IGSF9, LMAN2, TMEM89, CD300A, SIRAL2, LRP10, DRC3, JMJD7, JMJD7-PLA2G4B,
C4B, C4A, GRK2, FMNL2, EPN3, GOLGA6L24, GOLGA6L26, HPDL, ETS1, ZNF701, CDC42EP5, HAS3, CDK10, VCX3B, OR10G3, SLC61A1, GZMM, ZG16, NSD2, ZNF30, GOLGA4, ECRG4, IL22RA2, UGP2, AKR1C1,
RNF138, CYP4Z1, NPNT, IL36B, ARPP21, SRFBP1, HMGCS2, BNIPL, ANKLE1, DHDDS, IRAK3, B4GALNT2, ZNF282, DNAJB8, CFAP97D2, EIF5AL1, DYRK2, HIF3A, MINDY1, PRUNE1, RPP21, APBA2, GPR25, CRELD2, RGS8,
IQUB, TMPRSS4, ARID3A, SPMIP9, STING1, SULT6B1, ZNF865, CWF19L2, CTF1, KCNV1, EXO5, TFR2, COX8A, CIMIP2A, PKN2, POLR1H, OR52E2, PTPRF, DCTN6, PDE6B, GPR148, SCN4A, CLPP, KLHL6, TNIP1,
CTRL, MTPAP, APOBEC3G, CD163L1, MCM7, RTP5, GNG14, LNX2, BECN2, GUCA2B, SFXN5, SLC4A3, PDE8B, APOL5, NICOL1, CLEC18C, FANCG, SIGLEC16, ALPP, SERPINF1, EVC, FCAMR, ACHE, GLI3, CORO1A,
BEST2, METTL13, TIRAP, TCF7L2, ACTN2, KRTAP13-1, CEP295NL, ZNF805, OR1S2, FCRL1, CACUL1, GAD1, MIGA2, NTNG2, CD19, NCF1, KLHL27, SYNE2, DPEP2NB, OR2D2, NUDT5, NME1-NME2, CDSN, APOM, IST1,
NPBWR2, TSSK4, TFAP2C, ZNF574, DDX10, RAET1L, SERPINB13, OR2M7, RNF125, ADH1C, GAPDHS, PKHD1L1, CALCOCO1, MT1HL1, GGT6, WTAP, SSR4, COL27A1, SPINK5, RPS26, KDELR2, SPINT4, TMEM225B, ZNF730, SRRM3,
TAF11L3, COPG1, KIR3DL3, MTMR9, SAA2, SLC38A3, HNRNPCL4, NDUFAB1, SCGB1A1, REXO2, TMEM154, TPGS1, TGDS, SCYGR1, SLC6A20, DGAT2, CLPS, KCNE1, PABIR3, REM2, SLC5A11, RAET1G, CCL17, RNF11, CCL28,
OR10T2, PTGES2, CAVIN3, CPA4, IFT43, KCNAB2, S100A2, OXT, OR7G1, NF1, SMTN, TMSB4X, ATP2B4, IRF2-DT, ENTPD7, PODN, ANXA8L1, TCP11L2, GPR50, EDRF1, OR3A3, NANOS3, FTHL17, GOLGA6L6, GOLGA6L1,
TCEAL9, RBMS2, PCDHA6, KRTAP11-1, TMEM35A, SBK1, TOM1L2, CHID1, LRRC34, PBX2, MRPS22, ST3GAL3, HTR3C, RASGEF1B, MRPL41, SPDYE11, SPDYE17, SPDYE12, MRPL10, TCF21, EGFL7, OVGP1, SCGB1C2, PGPEP1, C1QTNF9B,
TTF2, OR2T34, CFAP44, TXNL1, AGBL5, GNB3, IGFLR1, LIPN, SDR42E2, NDUFB2, TMEM80, NPS, RDH13, SYNGR2, TGFB1I1, MAP2K6, C1QTNF1, VDAC2, ATP6AP2, TANK, RNF8, SLC12A9, CCDC182, FBF1, TANGO6,
GUCA1ANB-GUCA1A, SEC14L5, SLC1A6, EPAS1, CEMP1, HMGCL, PCDHGA7, VCX, RPL3L, SFXN3, RAD51D, DDX3Y, ENTHD1, PORCN, AQP8, CTPS1, SHMT2, TMEM270, CYFIP2, OR10H3, XKR9, ZCCHC4, CDHR2, PCNX1, GOLGA7B,
FERMT3, PLA2G4B, USP30, TRIM48, MEA1, RASSF3, DNPEP, CXXC5, G6PC3, SLAMF9, MTMR14, CD22, KRTAP5-2, HNRNPM, BFSP2, OR52E5, ATCAY, ZCCHC7, RTN4R, ATP10D, OR51G1, CHORDC1, ESR1, SARNP, ENTPD3,
RASSF7, CDCA3, NUDCD1, SEMA4A, CA6, MAP3K3, GML, MAGEA2B, FGD2, MTMR1, OR14A16, LNCOG, SPDYE14, OR13C5, PAIP1, TRPV2, MASP2, ODF4, SLC27A4, ZNF74, CFAP73, SSB, GNAI2, TEX51, OR1J1,
STEAP3, SRCAP, LBHD2, GPRC5A, DCAF7, PTPRJ, COX4I2, PAM16, ANO9, AOX1, ZNF483, TMED5, KLF5, LAPTM4B, CYP24A1, S100A11, DNAJB12, NAA40, FA2H, PRELP, MAMSTR, DNAH14, LDHD, ZBED2, MGA,
IL2RA, AMOTL2, CD300LD, DRAM1, UBL4B, WDR64, ZNF501, NSUN3, PLPP6, KRTAP10-11, XAGE2, SPRR1A, SLC19A1, CHRND, FECH, CYGB, GABRP, SACK1H, CLEC17A, LGALS13, PPP1R1C, ZNF479, WDR43, HNRNPH3, FAM240A,
ANKRD37, PLEKHH2, HSPB8, GAS2L1, TACC2, FOXD4L3, AP1M2, FAM229A, ALG12, SLC25A23, XAGE1A, PKN1, GAGE12J, SYSRN, MRGPRE, FDPS, USP5, HELLS, G3BP2, METAP2, LARP1, FBXL15, CCT2, BCL2L13, TIPIN,
ATP13A2, CIB3, UNC93A, RCC1, SCP2D1, TMED8, SAMD15, EDN3, TTC39A, POLD3, LEMD3, TERF2, CNKSR1, CCDC66, OR5B21, EHD2, FCN2, TINAG, ENO2, ZNF273, ALKBH5, ARK2C, TRNP1, PXYLP1, CPLANE2,
CCDC117, LSMEM2, CNTD1, MYO15B, SNX20, COASY, DAND5, TTC24, FOXB1, RSPH3, TBC1D19, DDX39B, PSG6, UCP3, DPEP2, SOAT1, MAGEC3, VTCN1, SOS1, CUL1, FAM131A, REP15, ZNF490, FAM90A26, RNFT1,
DHTKD1, KRT39, EXOSC4, INSC, OR12D3, OR8U3, MLANA, MIA3, RGS14, PNPLA6, DES, CAPN1, SLC23A3, OVCH1, CTSL, SYP, ZACN, SLC44A5, FBXO6, FAM180B, KRTAP13-3, SLC26A9, CLDN22, PARVG, PRAMEF20,
GNPAT, FSAF1, PSG8, ODAD3, SLC25A17, NMRK2, KCNJ18, ELF5, NAPSA, NDUFV1, KRT83, SRL, RPS3, C1QTNF4, TCAP, CCR7, ZNF267, EFNA3, TMEM174, PLS1, MRPL43, MUSK, RNF185, FUBP3, CASP12,
KCNK16, EGFL6, CLIP1, HOMER2, ZSWIM9, CHIT1, ZNF446, APPBP2, NFKBIB, DDB2, KIAA0040, CNTLN, OSGIN1, KCNMB3, CTRB1, CRB3, PAPSS2, EXOSC10, NPAS1, QTRT1, STMN4, MRPL19, KLKB1, TACR1, RFPL1,
LRRC52, OR10S1, RITA1, ARF3, DEFB136, OTULIN-DT, FARP1, TBC1D26, BOLA2B, SCYGR8, LY75-CD302, SQOR, DRD2, TMEM150B, ZNF121, HPR, AGFG2, WDTC1, POLR1D, HSPD1, DHX34, LCT, WIPI2, MAGEA1, OR2C3,
OSBPL6, CYP2C18, STPG3, ACTR6, SERPINB7, CHRNB3, GFRA1, PGAP1, ZMYND15, ACP5, EIF5, NPIPA8, DAZAP2, PRB2, PLCG2, CSPG4, DAGLB, DDX59-AS1, GPR18, FAM237A, RIPK3, DOCK3, NLRP3, POLR2F, SPDYE13,
HS3ST2, SLC16A5, COMMD3-BMI1, CALML5, OR51I1, BBOX1, DDTL, VAC14, SLCO1B1, TMED7-TICAM2, CDC6, COL13A1, KCNA6, LYZL2, LITAF, STAM, SNX21, TNNC2, EPHX4, BCL2L2, VPS72, DNAJC5B, NOX5, MVK, GABPA,
CD300C, VSIG8, PRSS58, TAF11L14, OR52E8, SLC29A3, PPIL2, CALCB, PRCP, TAC3, NPC1L1, ZBTB32, PWP2, CLEC18A, IL18, ATP5MF, ATP5MF-PTCD1, PCGF5, CWF19L1, PRX, KRABD2, NDST1, FZR1, SNX3, CCL24,
ANKRD2, SPINK7, ZNF276, NTMT2, ATP6V1G3, HSD11B2, MCF2L, CHURC1-FNTB, CIMIP7, NAT9, TGFBR3L, SNRPA, WFIKKN2, PALD1, SWAP70, EIPR1, MTG2, PADI4, LYRM4, MUTYH, CIROZ, FAM170A, HOXD9, COX4I1, SHBG,
SCYGR4, RHD, ARHGEF17, HSP90AB1, CNST, LLPH, MFF, TMEM207, MPG, POC1B-GALNT4, TLR3, SCYGR3, RAB18, MDN1, RPS27A, RELB, VAMP7, AMT, FYCO1, MSI2, KIAA0232, CPSF2, PLA2G4C, TATDN2, DRC7,
ZBTB44, PDK3, RPRD2, RAET1E, PLAU, USP37, ORMDL2, SPANXA2, CCDC88B, FAM240B, SNTB1, FAAP20, GOLGA6L2, LY6G6C, SGCA, ZNF613, ARHGAP42, ZNF770, GLP1R, NEK11, TAS2R1, EEF1AKMT4-ECE2, SULT1C4, ATP2B3, RCSD1,
TIMM9, STAP2, DCDC2B, OR5F1, SSBP4, SPINK13, USP17L7, NOLC1, CAND2, GAGE10, PIDD1, RIMBP3C, RIMBP3, RHOC, ITIH1, PPP3CA, SERPINA9, VSIG2, TBC1D3G, DUT-AS1, SPRR1B, SLC7A8, ARID1B, SH2D3A, VMA21,
EGF, RFX6, LRRC37A3, TNFRSF4, VTA1, TUBB8B, CCDC63, DKK2, EZHIP, SLC25A19, RGS9BP, ACSM4, DHRS4L2, TTLL10, SMIM47, TEKTIP1, CIMIP2C, MKS1, KCNN4, H2AC11, SLC45A4, PSMC1, GZMH, KLK10, OXR1,
STON1-GTF2A1L, LYRM1, SACK1D, ATP23, TRIT1, GALNT3, LOC102724652, RXRA, KIAA1958, CCNY, ARFGAP3, ATP6V0D2, TMEM74B, CETN1, MEIG1, HNF1A, KRABD1, OR10H5, DENR, DCAKD, RARG, SEBOX, UBC, PAGE2, ARGFX,
TAF11L13, GALNT15, ZNF407, CAPNS2, CLK3, CCDC22, ASB14, ZNF175, ARID3B, AANAT, SLC35G3, FOXR1, AQP12A, IQCF5, HLA-DOA, PDHB, TRAF3IP3, TENT5D, COX10, LPIN1, MSH2, TASOR2, AVPR1B, BCAR1, NLRC5,
CNN1, ECM2, CADM3, THRA, TRIM21, PLET1, LHB, SARM1, LRRTM4, SYTL1, LIMA1, THOC3, LRRC46, KCNF1, KTN1, LRRIQ4, KCND1, CUX1, PADI1, COLEC10, CIRBP, FAM156B, TMEM47, LINC02762, IRF9,
CLNK, ZNF593OS, EPHA3, PEX13, ZDHHC12, TINAGL1, MYH15, EMCN, GET1, OR9A2, TMPRSS11B, OR6C70, CCDC169-SOHLH2, ZCWPW2, SPCS3, CEACAM19, NRN1, PHF8, TRAFD1, PLEKHO1, DYRK1A, ADGRA1, TRIM75, KLK9, REG3A,
DDX60, GNG8, MARVELD1, TMCC1, SLC20A1, LHFPL3, PHGR1, OR10Z1, TOR4A, CYB5B, REST, DCANP1, PPT2, SMPD1, TOP1MT, IFI35, HTR3A, CCDC74A, KCNH8, HCK, CLPSL1, ERICH1, CD300LB, MFAP5, DAPP1,
RGPD6, SERPINF2, HSBP1L1, TMEM213, ZFHX2, PNLDC1, FGFRL1, SPATS2L, TLCD4-RWDD3, LIMK1, UPF1, APOC1, CTNS, EIF3B, SHPK, TMEM191C, GRIN3B, ZNF317, ZNF169, PDCD6, SPDYE6, IVD, HS6ST3, RPL27A, TRIM66,
ZNF420, RAD54L, FIGLA, FCGRT, HVCN1, FFAR2, CBLIF, PHOX2B, BANF2, IFITM3, RANGRF, BACC1, RARRES1, XKR8, MEX3C, RNF151, CBARP, CERS4, CELF5, OR2A7, LRIF1, PTPRE, CCDC160, TTC5, FCRL3,
SIK2, RNF144A, OR51L1, SRRT, PSEN1, BTBD8, WFDC2, MYLK3, GBP6, HPSE, CCDC9, IL17B, CSP2, LGALS9, MLIP, EXD1, TNRC6A, GFI1B, SLC25A41, OTOG, MORN3, HMOX1, CXCR1, DDX27, MAPK15,
OR13C2, OPTN, ADGRE5, PTPN1, CCNB2, LTA, TSPAN16, CCDC144A, NPRL3, PLIN4, CLDN4, ASIC2, HSPA4L, DGKQ, MLH3, LACTB2, CELA3B, IGSF22, LYPD2, MICB, PLEKHF2, ZNF572, ANO5, FUT2, TLCD1,
NLRX1, ZBP1, PICK1, CRK, TMEM72, ZNF395, ITPRIPL1, CALML3, GIPR, HRH2, BSND, ANLN, ATP6V0B, OR2A42, ADAM32, ATP10A, ZNF628, ARHGEF4, MS4A2, GAB2, GPR142, IL17C, SCN2A, PFKFB1, ZNF429,
LAG3, PILRB, IPO7, CLDN8, ROPN1, RAP1A, GMEB2, TLCD4, SLC25A45, FCSK, MAGEC1, HAT1, P2RY13, CDHR4, OR5P2, GPHA2, CD160, BCAS3, EIF3C, BBLN, DNAJC24, DCDC1, RPS3A, KDM4C, TESMIN,
LMNTD1, ZRSR2, CPNE1, MZB1, GPAT3, CNPY1, MUC17, KRTAP21-1, BATF2, ZBTB46, BRSK1, SNRPD3, GUCD1, NFKB1, CLEC4A, ATOH8, ZNF202, WNT8B, APOC4, DEFB135, DNHD1, KRTAP5-1, STUM, IKBKE, TMEM109,
TSG101, MRFAP1L2, PLA2G4F, PYGO2, APOBEC4, TPSAB1, TAC1, INS-IGF2, INS, GIPC1, MOCS1, IQCK, CRNN, MAGEE2, ATP6V0C, PAFAH2, VPREB1, OLFM4, SPRYD7, LYZ, FOXA2, GPR32, GABRR1, LRBA, MSGN1,
GNB5, RPL10A, GCGR, CSNK2A2, SYN1, CLDN9, VPS11, TNN, WDR53, FBXL6, NUDT1, MRM2, NPIPB5, OR56A4, SERPINA7, WSCD1, THEMIS2, TMEM128, C2CD2L, CGN, PGM5, SCN7A, COA3, CA8, EFCAB10,
RBP7, TGIF1, PEAK3, TRIM72, SUSD3, TC2N, NRDE2, KLK8, DRP2, LINGO2, FRMD8, PRSS8, POLR1A, UGT1A6, APEX2, SH2D2A, YTHDF2, DLG1, ZSWIM1, IGFL4, GINS4, TBX10, SVOPL, TMEM236, OR52B2,
MED18, ATP6AP1, FLACC1, COX6A2, NUDT10, ZNF776, RHBDD2, DPPA4, ERCC1, SMAGP, DNAJC6, CBY3, VWA1, NUCB1, DBNL, PCOLCE, CAMK1, LRR1, KCNA2, CABP5, SOFU1, ERGIC3, EEF1E1, OR5J2, CERKL,
NEUROD1, PSG4, B3GALT5, GUCA2A, KMT5C, EVI5L, GTF2I, DARS1, SNX10, RFXAP, LZTS3, PCP2, PITHD1, MAL2, SEL1L2, ZNF418, PLA2G1B, SMIM35, ITGA4, MCUB, UBA52, CXXC4, TRAPPC9, SLAMF8, TMEM25,
NCBP3, CBFA2T3, FBXL2, NELFCD, ZNF852, TMEM91, PALM, SDCBP2, SIPA1, DNAAF3, OR6X1, IQCN, TTC27, NLRP8, CNPY3, SNRNP70, PRKCZ, EPHB1, CCDC25, TSPAN15, NPIPB15, ZNF853, CLDN6, SELENOW, GARIN1B,
XAGE5, RIOK1, ACR, UBE2L5, STK4, FAIM, OR13C9, TCN1, ALDH1A2, H2BW2, RAB3IL1, SMPDL3B, MEF2D, KRTAP20-1, RRP1B, SLC37A3, RAB19, SCYGR2, TRIB3, SLC9A8, UGT1A4, H2BK1, ARHGEF18, GRAMD1A, SSBP1,
PRELID2, TEX13A, DDX43, SPACDR, TIMM10B, CTTNBP2, ARFIP2, SLC8A2, SPATA17, STX16, CTAG1A, PPARD, CD320, ICAM2, ADPRHL1, RPS6KA4, CCDC61, AIMP1, OR4D11, AXIN2, ZNF474, MARCHF5, ZNF475, ADAMTS16, PRR20G,
HEATR6, WNT5B, CADPS, DGAT2L6, GMDS, ZNF33A, MAD2L1, DHFR, UGT2A1, TMEM231, ZNF80, HMBS, PEDS1, DBH, APOBR, STARD6, DNAJB13, SMIM10L2B, ACRBP, TUBA8, CABYR, APOL1, BNIP3L, SRP68, SCUBE3,
AVIL, IL1B, TSPEAR, PCDHAC1, ABCG4, TMCO5A, RAB15, SYMPK, FLNB, IFIT1, FAM236A, SAGE1, OXSM, ZNF69, SPNS2, RNF123, USP48, BCHE, ST3GAL5, FBXL7, CCT7, TOR1B, FADS6, PLCB4, CMTM1,
KDELR3, PFDN4, CTU1, CDC20B, MAP2K1, TEX13D, SLC25A28, SLC2A7, LIN9, PARP15, MRAP, MRPL16, ARL11, CPLANE1, ZNF646, ZNF668, TMPRSS9, KRT86, IMPDH2, CCDC200, GRIK4, DPEP3, DNAH12, FHAD1, PTBP1,
UQCRHL, CSRP1, CALM3, ZNF804B, PSTK, AGXT, FOXD4L1, ITPA, CFAP418, ADCY2, OR5I1, PGAP3, ERLIN2, LOC100288966, BDH1, ZNF165, OXSR1, PARP10, LCE1B, CD40, SLC22A9, MXI1, CEBPB, BIRC5, CKM,
COL6A2, DDA1, HM13, UBR7, GON7, TSSC4, RRP36, MGST2, FNDC8, OR1D2, GCLC, SLC22A24, GP6, OR6C65, NINJ2, DCK, CMBL, ISLR, ANKRD66, PDIA2, GLYAT, PRR19, KRTAP17-1, TXNL4B, MAN2C1,
TECPR1, SPTSSB, ARID5A, HYLS1, SPSB4, GPIHBP1, CCDC30, CD200, USP32, ADAMTS18, HDAC7, CENPVL3, CENPVL2, DEPDC7, TPRA1, SRP19, ADGRA2, FDFT1, MAGEA8, UGT1A5, SERPINB10, THRSP, OLFML2A, ALPK3, DBX2,
VSTM1, LIN37, SLC71A2, TMEM179, TM7SF2, SAMD8, RALGAPB, MED30, NIT2, RECQL5, MT1B, TTR, PARD3B, GPR174, NFIX, IGLL5, ERCC3, RRM1, EFNA2, MTFP1, ZNF101, ERICH6, CLEC4C, PECR, NPIPB13,
SPMAP1, ESRP1, TRIM26, STOML2, ELK4, ESPL1, ACSM5, ANKRD12, CDC42BPG, SPEM3, ZNF467, TTPAL, MPC2, UBE2D4, URGCP, RNF17, GCC1, SLC4A9, RBM19, AK4, SLC9A4, FAM124A, FAM32A, TMEM190, ALCAM,
CRB2, C1S, OR1M1, SULT1B1, MAGEB6B, RPA4, CREM, DNAH3, DDX60L, CUL2, FAM234A, RAB4B, SCHIP1, PLEKHG4B, MUC3B, ETFBKMT, KCNK12, TRAPPC1, CNTROB, TAF11L2, GALNT17, TBX19, OR11L1, ISG20L2, WDR73,
LILRA2, SH2D3C, CCDC120, ARHGEF15, TM4SF19, SLC25A35, SLC25A20, TOX4, KREMEN1, ZNF184, GJA1, ADM2, OR2AG1, ZDHHC4, MRPS27, XRCC1, FBXO43, EPHB4, KRTAP19-2, GGNBP2, NR2E3, BEST4, LAMC3, DIDO1, AKIRIN2,
NPEPL1, CYB561A3, SPEM1, KLF2, PTGES3L-AARSD1, PTGES3L, RUNDC1, EMC8, OPALIN, CFB, TRNAU1AP, ZNF385D, RHOBTB1, KLK14, TM9SF2, LEKR1, LDLRAD3, RNF4, ZNF358, SOCS5, TXNRD2, FOXK2, CFAP119, OR2T7, MAPT,
RIPK1, PIGU, D2HGDH, LAMC2, MGST3, DHFR2, ACY1, ABHD14B, SPAG1, CHEK2, NOSIP, B3GNT3, PGAP4, NUP214, IZUMO2, AOAH, SPACA7, PTAFR, CUL5, TPRN, XKR5, CLIC6, CHRDL2, PTCH1, CAMKMT,
PREPL, ELP3, TEKTL1, TMEM169, ZNF540, CHODL, KRTAP27-1, CRIPTO3, CRYBG1, FRMPD4, KIF5C, GNAI1, NUP133, ABHD4, ATF5, VGLL4, FAM181A, HS3ST4, PRB3, VWA5B2, CAPN10, FAM149A, PRKD2, DEFB4A, GLIPR2,
NPIPA2, NR2F1, KIF15, PTMS, TRIM28, TMEM178A, SFXN4, SH3D19, CH25H, HACD4, IMPACT, MUC2, SLC7A11, OR8J2, RD3, HOOK1, MRC1, ST20-MTHFS, RPS29, FAM167B, PCDH10, PATE1, KRTAP9-3, MYB, AMY1B,
NOMO3, NOMO1, CDH24, CIART, SLC13A2, MPV17, SUB1, TCF7L1, RASGRF2, PLIN5, AKR1A1, RPS24, TMOD4, AMY1A, EDEM2, FOCAD, EVPL, XTBD1, TTC12, ZNF763, ZNF439, SOX10, DSPP, CCM2, APOE,
OR4M2B, IQCF3, SEC14L3, ARL6IP4, ZNF229, SLFN12, EMILIN1, POLE3, SIGMAR1, WAC, GARIN5A, FITM2, POLM, PRPF18, GP2, ADH5, MACROD2, SLC1A3, HTR1E, DEGS1, RAB10, MAGED4, FAM50A, MRLN, OBSCN,
ELP6, B3GNT5, PROP1, CHMP4B, BCL3, CCZ1B, TEX29, ARHGEF39, DNAJC30, BUD23, PALS2, CBFA2T2, AIFM3, OPRM1, MKRN2, MRPL23, CDX1, HAUS8, BCDIN3D, COX14, NRP2, SEH1L, SLC25A27, CYP39A1, CEACAM21,
XCL1, GAL3ST3, TEX30, UFSP2, CFAP96, WNK2, MMP1, TNS2, OOSP4A, ATP6V1H, PFN3, DLC1, NGFR, ZNF706, UBE2E1, LRP8, NUP93, ATG4C, RBM3, MANBAL, PARPBP, NUP37, BCAT2, TMEM138, PSORS1C1,
PCDHGC4, TDRD1, DNAH6, TRIM49D2, SLC39A13, NEK4, FXYD4, RTL6, NCOA4, VGF, TUBA4B, ITCH, KIAA0586, EIF3L, CCDC93, PRSS23, MPZL1, GBP5, IL1R1, ICE1, WSB2, PER2, WT1, ACTR3B, POPDC3,
KRT6A, THOC2, OR2G2, OR2B8, TCHHL1, EBLN2, GALNT18, DUOX1, KIN, DCXR, RPS4Y2, UPK3B, STX4, CCSER2, IPO4, E2F4, ACYP2, SYNGAP1, MMACHC, SSU72L1, EXD2, PLA2G10, PWWP3A, PDCL2, ARHGAP15,
TUBGCP4, MLST8, LRRC18, OR10R2, CDC123, CIC, AGPAT5, DYNAP, RSPH10B, OPA3, KCNS1, SHLD2, TMEM9, NKX2-8, RPL17-C18orf32, NCR1, ARK2N, SLC4A1, DPRX, GNG10, ZNF780A, PTGDR, PDZD7, TTC22, GNRH2,
SYDE1, SP6, C1RL, SELPLG, CASQ1, G2E3, NOL12, STIMATE, STIMATE-MUSTN1, SPATA19, NTSR1, NPDC1, SENP2, PYCR3, ARRDC2, PILRA, GGA3, VANGL1, SGPP2, AMMECR1, GNG5B, LVRN, CCN6, SH3GL3, TMEM252,
TMEM144, SNX12, SYNDIG1, ELMO2, FLNA, ACSM1, RUFY1, GET3, VWA2, XYLB, NDUFB1, PLEK, OR4C46, PPFIA3, SLC47A1, SIAH1, IL22RA1, TOP3B, KIR2DL4, EFHD2, VILL, RASGRP1, SCARB1, NRP1, FLRT1,
SLC35B4, OR51V1, ABCB1, MYPOP, WIPF2, RECK, PWWP2A, HLA-E, ASS1, DUSP22, ZNF160, ADGRE3, MALSU1, RTL1, SHCBP1L, KCNK7, AVL9, SLC48A1, LUC7L3, GHRHR, MLXIPL, SNX19, THAP3, MMP14, GP1BA,
NLRP7, GEMIN2, IFNW1, METTL17, S100A9, NKPD1, EIF3CL, PVALB, GPR26, TSGA13, TTPA, ZNF268, MED6, MAGEB5, DSG4, SMIM29, KRTAP21-2, STRIT1, OR10G2, ZNF607, SPANXN4, POLR2H, ZNFX1, PARK7, COL5A1,
RCAN1, PPDPF, OR1E2, CGB1, TFB2M, PIGG, DHRS7, FAM90A1, SMR3B, RUBCN, MED27, IL2RG, ZNF844, RASGRP3, NHLRC1, CROCC2, OCSTAMP, VSIG1, PLCH2, KIAA1143, CLDN5, DEFB106A, NDNF, RSPH9, TM4SF20,
ACY3, TRHDE, SEMA3E, SPATC1, KCNC1, MGMT, PTP4A3, CRHR2, MYF6, KLHDC1, ANKRD62, UBB, NOVA1, ZNF705B, TRAPPC14, BRD9, TRIP13, ANXA7, PPM1M, KRABD5, CSNK1A1L, SLC30A5, TEX13B, ACTG2, ADAM11,
TMEM92, SLC22A25, SPTLC1, OR6C2, PRR35, FKBP2, OR3A1, IL1RAPL2, PPFIBP1, CDH11, NHP2, VPS54, CYP2J2, EXOSC5, A2ML1, CARMIL3, PLCE1, PKP2, ZNF790, ADAM33, DDIT3, CD38, PFKFB2, LRRN3, LMOD3,
RPL35A, WASHC2A, WASHC2C, CACNA2D4, NKAPD1, JPH1, STK33, ANO10, TERF1, CRCP, MMAB, SLC5A8, LCN10, CALCRL, OIP5, DCD, IL27, JARID2, PLEKHF1, KLF7, ASAH2B, PIH1D2, TRRAP, WDR76, CKS1B,
PROK2, ZXDB, ACADVL, ABCG5, PRIMPOL, PLEKHB2, KLHL13, ELOF1, KRT82, PPP1R37, PBLD, CLPSL2, CHRNA6, SMARCB1, PPIL3, FAM236C, FILIP1, MILR1, CEACAM6, UTP15, CASP14, VARS2, PHOSPHO1, COMMD2, RPLP0,
CHST12, ETFA, RPL8, ZNF23, FOXP1, UBE4B, ARL4A, APOC3, MYL4, ITGA6, POLR2D, SNX30, PCSK9, NYAP2, RCOR2, OR8K3, AQP2, STIP1, FOXD4L4, CNIH4, OR10V1, VPS18, VPS45, CHD9, SLC9B2,
ASZ1, ZMYND12, PPCS, CFLAR, SNRNP27, NAPEPLD, FRMPD1, ANXA9, RNASEL, LGALS3, TLK2, HTR6, PLEKHO2, PPIP5K2, GIN1, PLGRKT, DUS4L, DUS4L-BCAP29, SNAI3, SLURP2, SP8, ACD, NOL6, SLX1A, SLX1B,
RNFT1-DT, MNMIP1, SLC25A34, ADM, KRTAP1-4, KRTAP19-6, WAS, PLEKHG6, PRSS22, SYNGR3, SGK3, DRC11, FOLR3, OR13H1, ZMYND11, DYM, CBLL2, TMIGD2, STAP1, KCTD14, USP17L2, MPO, ADD3, ARHGAP31, RAB17,
AGXT2, OR4E1, ZSCAN25, CDY1B, EXO1, CDY2B, PSME1, NAP1L3, OR51A2, LRRC8C, PNRC2, CENPVL1, CEP135, GSDMD, PDHA2, SOX6, CENATAC, SPO11, SLC66A1, MLF1, ADIG, SMCP, EME2, ST3GAL1, MS4A13,
NFKBIL1, MRPS21, NKX6-3, SPEGNB, LCE1A, SHISAL1, SLC38A12, TMEM171, FREY1, TP53INP2, HRNR, ANKAR, GRAMD4, DMBX1, KIR3DL2, GIMD1, SLC11A1, WDR81, GKN1, NPY4R2, EME1, NECTIN3, RHCE, ZC3H4, CKAP4,
TDRD7, PM20D1, PHF20, BICRAL, FLRT3, DDX20, TMEM238L, KLK2, CEP192, GPAT2, TENT2, ACOT9, SCFD2, OLAH, RSPO4, MYO3B, NKX2-6, SND1, OR4F29, OR4F21, OR4F16, LAIR2, SET, KIF2C, ZNF233,
NFS1, ROMO1, FOXE3, DPP9, LAIR1, FZD4, DCUN1D3, ERI2, SREBF2, GXYLT1, ANAPC5, ANKRD39, ANKRD23, TAF1, OR51E2, OR51C1, PRRT2, IL17RD, DNAJC5, GNA14, ANKRA2, MAGEA9, CCL3L3, TMCO2, NEK8,
MEAK7, TMEM233, LRRC14B, COL20A1, SOX15, NODAL, SPRR2E, OR8D4, CPQ, GREB1L, SKOR1, CXCL11, PMEL, SRSF8, IL4, WFDC3, DNTTIP1, IL33R, IL18R1, CAMK1G, DOCK8, HECA, OR2T35, TEX44, PAQR4,
TSLIG3A, OR52B4, PPP2R5A, PRSS50, PTCD1, STK17B, MACROH2A1, ACCSL, PRAMEF15, OOSP2, GCSAM, KRTAP1-1, ASL, NDUFS7, ADAT1, HS6ST2, ABCG8, PIERCE1, GOLT1A, SCOC, WFDC12, TRIAP1, CMTR1, WNT3, ATP8A2,
WNT9B, NHLH1, OR5M3, ERCC4, UBE2I, LGALS16, INTS15, MTAP, ZBTB33, SHFL, UBIAD1, GYPE, ZNF280C, RFC5, CNN2, TNS1, ATOH1, YAE1, PLBD2, RPP14, FAF2, HTD2, EFHD1, CAPN2, PTCRA,
RAB3GAP2, KRTAP4-6, AGPS, NFE2L2, WHR1, C1QTNF2, ZNF691, TRIM42, UROS, BCCIP, CLHC1, CNOT9, TLE5, THG1L, WDR45, ZNF679, NIPAL2, RAPGEF2, UBA3, COX7B, EID3, PTPN6, IMPA1, NPIPA6, ANXA3,
SPANXB1, RABEP1, CNTRL, TSTD1, RAB11FIP5, ENTPD6, LRRC66, BBX, PSMD11, SNAI2, FGF20, CYB5R5, PRR33, TGIF2-RAB5IF, MAGEA4, F2RL2, STK31, SLC30A9, LCE1D, OR4F17, CALB1, HLA-DQB2, SESN2, CXCL1, CNGA2,
SACK1A, AARD, FZD2, CD33, TBC1D3, TBC1D3B, TBC1D3L, TBC1D3I, RINL, BBIP1, TTLL13, CYP4F22, ISG15, MYRFL, SPAG16, PPP1R27, CP, NR1H3, ITGA2, PDYN, INAFM2, ACSM2A, VWF, QARS1, CD2BP2,
DDX1, SLC22A7, PRPF38B, ALDH1A3, ZG16B, CSPP1, AEN, PRICKLE1, MRGPRX1, GLRX3, NUDT14, CYP2C9, P2RX1, DNASE1L2, GLO1, XRCC4, CCDC136, RHOV, PRMT2, PRM2, RPH3A, SCN8A, NEU2, OR2F1, SH3RF2

Set: TBX5
T-box 5. This gene is a member of a phylogenetically conserved family of genes that share a common DNA-binding domain, the T-box. T-box genes encode transcription factors involved in the regulation of developmental processes. This gene is closely linked to related family member T-box 3 (ulnar mammary syndrome) on human chromosome 12. The encoded protein may play a role in heart development and specification of limb identity. Mutations in this gene have been associated with Holt-Oram syndrome, a developmental disorder affecting the heart and upper limbs. Several transcript variants encoding different isoforms have been described for this gene. [provided by RefSeq, Jul 2008] (NCBI Entrez Gene Database, 6910)
Link: https://ncbi.nlm.nih.gov/gene/6910
